Set: MP_ABNORMAL_NK_CELL_MORPHOLOGY
Species: Mus musculus
Database: MSigDB 2026.2.Mm, Mammalian Phenotype Ontology
Description: any structural anomaly of a lymphocyte that can spontaneously kill a variety of target cells without prior antigenic activation via germline encoded activation receptors, and also regulate immune responses via cytokine release and direct contact with other cells
Exact source: MP:0005068

Members (181):
2810408A11Rik Adap1 Adm Aim2 Apc Arhgef1 Arpc1b Asb2 Atad2b Atf2 Atp13a5 Bach2 Bahd1 Bcl2l11 Calcrl Card11 Cbs Ccr5 Cd247 Cd38 Cd79b Clpp Cluh Cnot4 Cog6
Comt Cox14 Crx Cstb Cx3cr1 Cxcr2 Cxcr4 Dcaf15 Dcaf5 Dclre1c Ddx52 Dkk3 Dock2 Dph6 Duoxa2 E2f4 Ebf1 Ebi3 Elf4 Elmo1 Emsy Eomes Ets1 Fam120c Fas
Fbn1 Fbxw26 Flt3 Flt3l Foxo3 Gab3 Galnt18 Gfi1 Gimap5 Glb1l2 Gm26330 Gm36723 Gmds Golga7b H2-Q10 Hcls1 Hcst Hdac4 Id2 Ifnar1 Ifnar2 Ifne Ifng Ifngr1 Ikzf1
Il11ra1 Il15 Il15ra Il18 Il18bp Il2rb Il2rg Il6 Inpp5d Irf1 Itgb2 Itgb7 Jak3 Kctd9 Klrk1 Kmt2e Krt1 Lcp2 Lep Lif Lig4 Lmbr1l Lta Ltbr Ncf2
Nckap1l Ncr1 Nfil3 Nfkb1 Nfkb2 Nipal3 Nlk Nlrp1a Npc2 Nr1d1 Nub1 P2rx5 Parp1 Parvb Pclaf Pepd Pgap4 Pgf Pik3cg Pmaip1 Ppic Prkab1 Prkcd Prkce Prkdc
Prl7d1 Psmb10 Ptprc Pycard Rag1 Rasgrp1 Rhbdd3 Rhoh Rorc Rras2 Rwdd1 S1pr1 S1pr5 Samd3 Secisbp2 Setx Sik3 Sla2 Sms Snrnp40 Spink14 Spink6 Spns2 Stat1 Stat5a
Stat5b Stim1 Stk4 Syk Tbx21 Tcf3 Tent5a Tmem127 Tmprss6 Tnfrsf10b Tnfrsf1a Tnfsf12 Tnfsf15 Tox Trappc9 Trdmt1 Trex1 Tspo Ttll11 Tusc2 Txnip Tyrobp Ube3c Uhrf1 Urah
Was Xpa Xpnpep1 Zbtb1 Zeb1 Zscan10
